Reactome Pathways 2024
Organism: Homo sapiens
Source: Harmonizome
Sets of proteins participating in pathways from Reactome, updated for 2024

DBH, DDC, PNMT, TH (Catecholamine biosynthesis)
F8 (Defective F8 secretion)
MMAA, MMUT (Defective MUT causes MMAM)
MUTYH (Defective MUTYH substrate processing)
OGG1 (Defective OGG1 Substrate Processing)
NTHL1 (Defective NTHL1 substrate processing)
FURIN, NGF, PCSK5, PCSK6 (NGF processing)
AWAT1, AWAT2, FAR1, FAR2 (Wax biosynthesis)
IDUA (MPS I - Hurler syndrome)
GRIA1, GRIA2, GRIA3, GRIA4 (Activation of AMPA receptors)
CYP8B1 (Sterols are 12-hydroxylated by CYP8B1)
ARL3, CYS1, NPHP3, RP2, UNC119B (Trafficking of myristoylated proteins to the cilium)
CFTR, GOPC, RHOQ (RHO GTPases regulate CFTR trafficking)
KIT (Signaling by juxtamembrane domain KIT mutants)
NOS3, NOSIP (NOSIP mediated eNOS trafficking)
RPIA, TALDO1 (Pentose phosphate pathway disease)
CALHM1, CALHM3, SCNN1A, SCNN1B, SCNN1D, SCNN1G (Sensory perception of salty taste)
GUSB (MPS VII - Sly syndrome)
SLC6A14 (Variant SLC6A14 may confer susceptibility towards obesity)
ACADS, ECHS1, HADH, HADHA, HADHB (Beta oxidation of hexanoyl-CoA to butanoyl-CoA)
BID, CASP8, GZMB, NMT1 (Activation, myristolyation of BID and translocation to mitochondria)
AUH (3-methylglutaconic aciduria)
APOB, APOF, CETP, LPA, MTTP, P4HB (LDL remodeling)
ALK (ASP-3026-resistant ALK mutants)
HRAS, KRAS, NRAS, RASGRP1, RASGRP3 (Activation of RAS in B cells)
CASP1, NLRC4 (The IPAF inflammasome)
BLOC1S6, GNL3, HSPA1A, PBRM1, ZNF384 (Viral RNP Complexes in the Host Cell Nucleus)
RPIA (RPIA deficiency: failed conversion of RU5P to R5P)
MAPDA, ADH1A, NT5C2, PCK1 (Abacavir metabolism)
PORCN (LGK974 inhibits PORCN)
